Set: aep
Species: Homo sapiens
Database: Harmonizome dataset GeneRIF Biological Term Annotations
Set type: biological term
Association: gene-biological term associations from literature-supported statements describing functions of genes
Measurement: association by literature curation

Genes (10):
- IL1RN (interleukin 1 receptor antagonist)
- IL5 (interleukin 5)
- TRAF6 (TNF receptor associated factor 6)
- TARDBP (TAR DNA binding protein)
- MAPT (microtubule associated protein tau)
- AGAP2 (ArfGAP with GTPase domain, ankyrin repeat and PH domain 2)
- LGMN (legumain)
- HTR1A (5-hydroxytryptamine receptor 1A)
- TLR9 (toll like receptor 9)
- IL33 (interleukin 33)
